sphingosine-1-phosphate phosphatase activity
Danio rerio, Gene Ontology annotations

Catalysis of the reaction: sphingosine 1-phosphate + H2O = sphingosine + phosphate.

Identifier: GO:0042392
Synonyms: sphingosine-1-phosphate phosphohydrolase activity; SPP phosphatase activity; SPPase activity
Parent terms: is a lipid phosphatase activity
Aspect: molecular function
Evidence codes: IBA biological aspect of ancestor

Genes annotated directly (3):
- plpp6 (phospholipid phosphatase 6): enables, IBA
- sgpp1b (sphingosine-1-phosphate phosphatase 1b): enables, IBA
- sgpp1a (sphingosine-1-phosphate phosphatase 1a): enables, IBA
